Organism: Homo sapiens
Source: DisGeNET, all sources
Class: Disease or Syndrome

Score 0.3 or more (1):
- FOXP3 (forkhead box P3)

Score below 0.1, mostly text-mined (15):
IL2RA, ISG20, DST, CTLA4, MTOR, GATA3, IL2, IL2RG, IL7R, IL10, WAS, USH1C, PLA2R1, HPGDS, NUDT10

Disease: Insulin-dependent diabetes mellitus secretory diarrhea syndrome
UMLS: C0342288
